Organism: Caenorhabditis elegans
Source: Alliance of Genome Resources disease annotations
Evidence codes: IEA electronic annotation

Associated genes (1):
- gsy-1 (Glycogen): implicated via orthology, IEA based on GYS1 (Hsa)

Disease: muscle glycogen storage disease
A glycogen storage disease charaterized by childhood-onset condition with exercise intolerance, arrhythmia, cardiomyopathy, and sudden death that has material basis in homozygous mutation in the GYS1 gene which encodes muscle glycogen synthase, on chromosome 19q13.
Identifier: DOID:0061272
Synonyms: Glycogen Storage Disease 0, Muscle; GLYCOGEN STORAGE DISEASE DUE TO MUSCLE AND HEART GLYCOGEN SYNTHASE DEFICIENCY; GSD 0b; GSD0B; GYS1-RELATED CONDITION; Muscle Glycogen Synthase Deficiency
Parent terms: is a autosomal recessive disease; is a glycogen storage disease
